Gene set: PMC7788958-12014 2020 9310 MOESM3 ESM.xlsx-Down list-Gene Name
Species: Homo sapiens
Database: Enrichr library Rummagene signatures
Study: PMC7788958
Set type: gene sets mined from supplementary tables of open-access papers
Resource: https://rummagene.com/

Labelled down (118):
- ABCA8 (ATP binding cassette subfamily A member 8)
- ABCC2 (ATP binding cassette subfamily C member 2)
- ACSL4 (acyl-CoA synthetase long chain family member 4)
- ACSM2A (acyl-CoA synthetase medium chain family member 2A)
- ACSM2B (acyl-CoA synthetase medium chain family member 2B)
- ACSS2 (acyl-CoA synthetase short chain family member 2)
- AGXT2 (alanine--glyoxylate aminotransferase 2)
- AKR1B10 (aldo-keto reductase family 1 member B10)
- AKR1B15 (aldo-keto reductase family 1 member B15)
- AKR1C1 (aldo-keto reductase family 1 member C1)
- AKR1C2 (aldo-keto reductase family 1 member C2)
- AKR1C3 (aldo-keto reductase family 1 member C3)
- AKR1C4 (aldo-keto reductase family 1 member C4)
- ALDH1A1 (aldehyde dehydrogenase 1 family member A1)
- ALDOC (aldolase, fructose-bisphosphate C)
- ANXA2 (annexin A2)
- ANXA2P2 (annexin A2 pseudogene 2)
- APOA4 (apolipoprotein A4)
- APOC1 (apolipoprotein C1)
- ARHGAP26 (Rho GTPase activating protein 26)
- AS3MT (arsenite methyltransferase)
- CADM3 (cell adhesion molecule 3)
- CHDH (choline dehydrogenase)
- CLIC5 (CLIC family member 5)
- CMPK2 (cytidine/uridine monophosphate kinase 2)
- CNN1 (calponin 1)
- COL6A6 (collagen type VI alpha 6 chain)
- CPA3 (carboxypeptidase A3)
- CYP2A13 (cytochrome P450 family 2 subfamily A member 13)
- CYP2A6 (cytochrome P450 family 2 subfamily A member 6)
- CYP2A7 (cytochrome P450 family 2 subfamily A member 7)
- CYP2C18 (cytochrome P450 family 2 subfamily C member 18)
- CYP2C19 (cytochrome P450 family 2 subfamily C member 19)
- CYP2C9 (cytochrome P450 family 2 subfamily C member 9)
- CYP3A43 (cytochrome P450 family 3 subfamily A member 43)
- CYP3A5 (cytochrome P450 family 3 subfamily A member 5)
- CYP4V2 (cytochrome P450 family 4 subfamily V member 2)
- CYP51A1 (cytochrome P450 family 51 subfamily A member 1)
- DDAH1 (dimethylarginine dimethylaminohydrolase 1)
- DDX60 (DExD/H-box helicase 60)
- DHCR7 (7-dehydrocholesterol reductase)
- DHODH (dihydroorotate dehydrogenase (quinone))
- DHRS2 (dehydrogenase/reductase 2)
- DHRS4 (dehydrogenase/reductase 4)
- DHRS4L1 (dehydrogenase/reductase 4 like 1 (pseudogene))
- DHRS4L2 (dehydrogenase/reductase 4 like 2)
- DNAJB9 (DnaJ heat shock protein family (Hsp40) member B9)
- ECM1 (extracellular matrix protein 1)
- ELOVL2 (ELOVL fatty acid elongase 2)
- EPHX2 (epoxide hydrolase 2)
- ETNPPL (ethanolamine-phosphate phospho-lyase)
- FASN (fatty acid synthase)
- FBXO2 (F-box protein 2)
- FDFT1 (farnesyl-diphosphate farnesyltransferase 1)
- GALM (galactose mutarotase)
- GCKR (glucokinase regulator)
- GLDC (glycine decarboxylase)
- GNMT (glycine N-methyltransferase)
- HKDC1 (hexokinase domain containing 1)
- HLA-DRB1 (major histocompatibility complex, class II, DR beta 1)
- HLA-DRB3 (major histocompatibility complex, class II, DR beta 3)
- HLA-DRB4 (major histocompatibility complex, class II, DR beta 4)
- HLA-DRB5 (major histocompatibility complex, class II, DR beta 5)
- HMGCS1 (3-hydroxy-3-methylglutaryl-CoA synthase 1)
- HSD17B7 (hydroxysteroid 17-beta dehydrogenase 7)
- IFIT1 (interferon induced protein with tetratricopeptide repeats 1)
- IFIT1B (interferon induced protein with tetratricopeptide repeats 1B)
- IFIT3 (interferon induced protein with tetratricopeptide repeats 3)
- ISG15 (ISG15 ubiquitin like modifier)
- KYAT3 (kynurenine aminotransferase 3)
- LGALS3 (galectin 3)
- MAP3K20 (mitogen-activated protein kinase kinase kinase 20)
- MDK (midkine)
- MFAP2 (microfibril associated protein 2)
- MRGPRF (MAS related GPR family member F)
- MSMO1 (methylsterol monooxygenase 1)
- MVD (mevalonate diphosphate decarboxylase)
- MX1 (MX dynamin like GTPase 1)
- MX2 (MX dynamin like GTPase 2)
- NDUFB9 (NADH:ubiquinone oxidoreductase subunit B9)
- NQO2 (N-ribosyldihydronicotinamide:quinone dehydrogenase 2)
- OAS1 (2'-5'-oligoadenylate synthetase 1)
- OAS2 (2'-5'-oligoadenylate synthetase 2)
- OAS3 (2'-5'-oligoadenylate synthetase 3)
- P2RX7 (purinergic receptor P2X 7)
- PELO (pelota mRNA surveillance and ribosome rescue factor)
- PFN2 (profilin 2)
- PLA2G2A (phospholipase A2 group IIA)
- PLEK2 (pleckstrin 2)
- POLR3GL (RNA polymerase III subunit GL)
- PPP4R1 (protein phosphatase 4 regulatory subunit 1)
- PRODH (proline dehydrogenase 1)
- PTGR1 (prostaglandin reductase 1)
- PTTG1IP (PTTG1 interacting protein)
- RBP4 (retinol binding protein 4)
- S100A10 (S100 calcium binding protein A10)
- SCD (stearoyl-CoA desaturase)
- SQLE (squalene epoxidase)
- TAGLN3 (transgelin 3)
- TFRC (transferrin receptor)
- TGFBI (transforming growth factor beta induced)
- THRSP (thyroid hormone responsive)
- TNC (tenascin C)
- TPSAB1 (tryptase alpha/beta 1)
- TPSB2 (tryptase beta 2)
- UCHL1 (ubiquitin C-terminal hydrolase L1)
- UGT1A3 (UDP glucuronosyltransferase family 1 member A3)
- UGT1A4 (UDP glucuronosyltransferase family 1 member A4)
- UGT1A5 (UDP glucuronosyltransferase family 1 member A5)
- UGT2B10 (UDP glucuronosyltransferase family 2 member B10)
- UGT2B11 (UDP glucuronosyltransferase family 2 member B11)
- UGT2B15 (UDP glucuronosyltransferase family 2 member B15)
- UGT2B17 (UDP glucuronosyltransferase family 2 member B17)
- UGT2B28 (UDP glucuronosyltransferase family 2 member B28)
- UGT2B4 (UDP glucuronosyltransferase family 2 member B4)
- UGT2B7 (UDP glucuronosyltransferase family 2 member B7)
- USP2 (ubiquitin specific peptidase 2)
- VIL1 (villin 1)
